# PMC7884788-41416 2020 1167 MOESM4 ESM.xlsx-Proteins Significantly UP In US-Unnamed 23

Organism: Homo sapiens
Source: Enrichr library Rummagene signatures
Set type: gene sets mined from supplementary tables of open-access papers
Resource: https://rummagene.com/

Labelled up (28):
SHFL, HEXB, SAMHD1, PSME2, HPSE, IFIT1, IFIT3, OAS2, PSMB10, WARS1, ISG20, IFIT2, PYHIN1, IFIT1B, GBP3, GBP1, RIGI, IFIH1, GMPR, MNDA, LAP3, NT5C3A, CXCL10, CCDC51, GBP2,
PRKD2, DHX58, TDRD7

Study: PMC7884788
